Organism: Homo sapiens
Source: ChEA3 tissue library, urinary
Content: genes co-expressed with the factor in samples of this tissue

Co-expressed genes (300):
ABI2, CNKSR3, ZNF397, FAM227A, GTF2IRD2, ZNF844, RABL2B, BMPR1A, TMEM67, ZNF606, TMEM169, TSPYL3, SCAI, HEMK1, DRC8, RSPH3, MED28, KRABD2, NCBP3, ZNF677, ZBTB8A, PHACTR4, TYRO3, GPALPP1, LRIG2,
SCAND2P, ZNF793, NRDE2, KIAA1958, ZNF445, C2orf68, YPEL1, CBFA2T2, TMEM266, DNAL1, ZNF835, IFT81, ZNF660, RILPL1, AGO3, RFTN2, ZNF250, NPHP1, C17orf75, TRMT10B, TMEM170A, ZNF70, LRCH3, DZANK1, ZNF713,
EYA3, RBM23, MPV17L, ZC3H14, PRAM1, GRM6, ZNF557, ZNF789, ZNF431, GABPB2, ZNF891, ARPIN, PCBD2, TAF8, TMEM192, HINFP, C3orf62, ST3GAL2, TRAPPC2, TRPV1, TSPAN31, ZNF329, WDR31, RPP14, ZNF8,
GMEB1, ZBTB25, RP11-644F5.10, CBX5, ZSCAN2, RPAIN, USP8, GPRASP3, AGBL2, ABHD18, UQCRHL, ZBTB8B, METTL21A, ZNF568, TRIM52, PRKN, TRIM73, ZNRF3, SETDB2, NPHP3, GOSR1, MAP3K12, ING5, SLC60A2, ZNF766,
ZNF26, PSPN, THAP6, SENP7, MPIG6B, MAPKAPK5, ZNF599, RP11-1016B18.1, MDM4, FARP1, CHST12, NSUN5P1, AP006285.1, AP006285.2, N4BP2L2, ZNF382, RPS6KA5, CEP43, NSRP1, DNAAF1, RBM28, XPNPEP3, PRR27, ZNF814, AC016712.1,
DCAF16, NICN1, ZNF620, OPRD1, SPATA31C1, LY6G5B, TCEANC, TAS2R4, RP5-859M6.1, YIPF4, FBXL20, WDR73, STKLD1, LRRC27, RP11-270M14.1, SLC13A5, GATD1, ARMC9, METTL16, TCEANC2, FCAR, CA5A, AP4S1, FAM221A, ZDHHC8BP,
DSTYK, RP11-820K3.3, AMD1P4, AC092933.4, MORN3, TLCD2, NEK5, ASB18, ABCD4, RP11-229P13.2, PLA2G2C, ZNF674, NOL9, SLC35E3, ZNF136, C1orf167, CEP41, MTND4P30, ADGRD2, SLC33A1, AC111200.2, TTYH1, RP3-499B10.3, ZNF829, NEK9,
RPL21P135, ST3GAL6, EIF3EP2, MTPAP, PMCHL1, AL360294.1, DHODH, RSPH10B2, KCTD6, PAAF1, SPRYD4, ZNF785, SMIM7, GFI1B, VPS53, IZUMO1, RNF115, C5AR2, CA6, IRGQ, TUT4, ZCCHC8, DNAJC5B, LINC02210, TSLIG3C,
SPATA21, IL40, RP1-296G17.3, COG8, ART3, ZNF383, RP11-483G21.3, ZNF763, YWHAQP5, DYNC2LI1, ZNF268, STMND1, ZNF587, ZNF506, IFT22, MPLKIP, RP11-648O15.1, AC009967.3, THAP5, INPP5B, RNFT2, OPA3, CD22, ORAI2, ZFP14,
PPM1K, DRC3, CERS5, LYRM4, NKAP, GATAD1, ZNF7, WNT9B, TYW5, ZNF843, ZNF559, PLCXD1, METTL2B, ZNF605, BCAS4, MTND1P10, RP11-34P1.1, TRIM72, NPAP1P3, TMEM68, AC010287.1, VENTXP4, MED17, DRAXIN, RBM5,
DAPK2, PDILT, CRX, NKTR, ZNF419, HAMP, CTRC, ZNF90P3, FRRS1L, DDX17, RPS6P20, FBXO48, DAND5, FAM161A, RBM22P2, CTD-2521M24.4, SLC5A5, CEACAM8, RP5-961K14.2, LETMD1, COX18, DUSP28, KCNJ14, SLC25A16, PTGR2,
RP11-286N22.8, RP13-130D24.1, P2RX5-TAX1BP3, FLJ42102, SECISBP2, USHBP1, MRNIP, RP11-333E13.4, MSANTD1, ZNF549, SRSF4, TSPAN10, UNGP1, ZNF492, ZNF483, AKR1D1, CSF2RA, LAT2, BEND2, GTF2IP11, IDO2, RP11-1348G14.1, WBP2NL, MTND2P12, PRR23C

Transcription factor: TFDP2 (transcription factor Dp-2)
